PD119716
Homo sapiens, Probes & Drugs

Targets (4):
- BGLA: biochemical pActivity 4.72
- GBA1 (glucosylceramidase beta 1): biochemical pActivity 6.7
- GLA (galactosidase alpha): biochemical pActivity 6.12
- LCT (lactase): biochemical pActivity 5.14
